Organism: Escherichia coli K-12
Source: Gene Ontology annotations
Aspect: molecular function
Evidence codes: IDA direct assay

Genes annotated directly (1):
- citD (citrate lyase acyl carrier protein): enables, IDA PMID:6354265

Further genes annotated to more specific terms (1):
acpP

GO term: prosthetic group binding
Binding to a prosthetic group, the non-amino acid portion of certain protein molecules. Prosthetic groups may be inorganic or organic and are usually required for the biological activity of the protein.
Identifier: GO:0051192
Parent terms: is a binding
Child terms with annotated genes: ACP phosphopantetheine attachment site binding (1)
